MIR3667HG (Homo sapiens): relations recorded in curated interaction databases

MIR3667HG interacts with HNRNPH1 (BioGRID) [PMID 26760575].